Organism: Homo sapiens
Source: GenCC gene-disease validity submissions

Genes (1):
- PUF60 (poly(U) binding splicing factor 60): strong (autosomal dominant, Labcorp Genetics (formerly Invitae)) PMID:27804958 PMID:28327570; definitive (autosomal dominant, G2P) PMID:27804958 PMID:28074499; strong (autosomal dominant, PanelApp Australia)

Disease: 8q24.3 microdeletion syndrome
Identifier: MONDO:0014263
